Organism: Macaca mulatta
Source: Gene Ontology annotations
Aspect: biological process
Evidence codes: IEA electronic annotation; ISS sequence or structural similarity

Genes annotated directly (2):
- SOX9 (SRY-box transcription factor 9): involved in, IEA; ISS
- RARG (retinoic acid receptor gamma): involved in, IEA

GO term: growth plate cartilage chondrocyte growth
The growth of a growth plate cartilage chondrocyte, where growth contributes to the progression of the chondrocyte over time from one condition to another.
Identifier: GO:0003430
Synonyms: growth plate cartilage chondrocyte hypertrophy
Parent terms: is a chondrocyte hypertrophy; is a developmental growth involved in morphogenesis; part of growth plate cartilage chondrocyte development
